pyruvate dehydrogenase complex
Saccharomyces cerevisiae, YeastCyc, ConsensusPathDB

Genes (4):
LAT1, LPD1, PDA1, PDB1
